CNQX disodium salt
Homo sapiens, Probes & Drugs

Targets (10):
- AMPC: biochemical pActivity 5.3
- MAPT (microtubule associated protein tau): biochemical pActivity 5.2
- HPGD (15-hydroxyprostaglandin dehydrogenase): biochemical pActivity 4.6
- PHKA2 (phosphorylase kinase regulatory subunit alpha 2): biochemical pActivity 4.6
- BLM (BLM RecQ like helicase): biochemical pActivity 4.65
- NFO: biochemical pActivity 4.95
- TDP1 (tyrosyl-DNA phosphodiesterase 1): biochemical pActivity 4.65
- APEX1 (apurinic/apyrimidinic endodeoxyribonuclease 1): biochemical pActivity 4.55
- POLB (DNA polymerase beta): biochemical pActivity 4.45
- IMPA1 (inositol monophosphatase 1): biochemical pActivity 8.7
